# Naive T(Th0) cell, Lymph node, Hodgkin Lymphoma

Organism: Homo sapiens
Source: CellMarker 2.0
Tissue: Lymph node
Condition: Hodgkin Lymphoma

Marker genes (4):
- LEF1 (lymphoid enhancer binding factor 1): experiment (PMID 31857391)
- CCR7 (C-C motif chemokine receptor 7): experiment (PMID 31857391)
- CD45RA: experiment (PMID 35111387)
- IL7R (interleukin 7 receptor): experiment (PMID 31857391)

Cell Ontology: CL:0000898
Papers: CD4+ T cells in classical Hodgkin lymphoma express exhaustion associated transcription factors TOX and TOX2: Characterizing CD4+ T cells in Hodgkin lymphoma. Oncoimmunology 2022 (PMID 35111387) | Single-Cell Transcriptome Analysis Reveals Disease-Defining T-cell Subsets in the Tumor Microenvironment of Classic Hodgkin Lymphoma. Cancer discovery 2019 (PMID 31857391)
